Set: P0 spindle rotation delayed early emb WBPhenotype:0001109
Species: Caenorhabditis elegans
Database: WormEnrichr library Phenotypes WormBase 2018
Set type: genes associated with a phenotype

Genes (14):
aspm-1 cdl-1 cpsf-2 cyp-31A2 let-99 lrg-1 lrr-1 pid-3 ran-3 rpn-9 smc-4 tost-1 ZK1127.5 zyg-11
